Organism: Homo sapiens
Source: Harmonizome dataset GO Biological Process Annotations 2023
Set type: biological process
Association: gene-biological process associations from curated gene annotations
Measurement: association by literature curation

Genes (14):
GTF3A RPAP2 ZFP36L1 GTF3C1 CAVIN1 SIRT7 BTBD18 ANG SPIN1 POLR1G USPL1 NIFK MARS1 SNAPC3

Set: ncRNA transcription
Link: http://amigo.geneontology.org/amigo/term/GO_0098781
